# T cell homeostasis

Organism: Homo sapiens
Source: Gene Ontology annotations
Aspect: biological process
Evidence codes: IDA direct assay; IEA electronic annotation; IMP mutant phenotype; ISS sequence or structural similarity; NAS non-traceable author statement; TAS traceable author statement

The process of regulating the proliferation and elimination of T cells such that the total number of T cells within a whole or part of an organism is stable over time in the absence of an outside stimulus.

Genes annotated directly (10):
- FOXN1 (forkhead box N1): involved in, IEA
- FOXP3 (forkhead box P3): involved in, NAS PMID:11483607
- GPR15LG (G protein-coupled receptor 15 ligand): involved in, IDA PMID:28900043
- JAK3 (Janus kinase 3): involved in, TAS PMID:19290934; ISS
- LGALS2 (galectin 2): involved in, IDA PMID:15356130
- PMAIP1 (phorbol-12-myristate-13-acetate-induced protein 1): involved in, ISS
- PPP2R1A (protein phosphatase 2 scaffold subunit Aalpha): involved in, ISS
- SIT1 (signaling threshold regulating transmembrane adaptor 1): involved in, IEA
- TNFSF14 (TNF superfamily member 14): involved in, NAS PMID:12393901
- ZC3H8 (zinc finger CCCH-type containing 8): involved in, IMP PMID:12153508

Genes annotated directly: involved in, ISS; IEA (5):
PPP2CA, RIPK3, NCKAP1L, FADD, AIM2

Complexes and other annotated entities (1):
- Galectin-2 complex: involved in, IDA PMID:15356130

Further genes annotated to more specific terms (18):
AKT1, FAS, PSMA1, PSMA2, PSMA3, PSMA4, PSMA5, PSMA6, PSMA7, PSMB1, PSMB10, PSMB11, PSMB2, PSMB3, PSMB4, PSMB8, PSMB9, SIVA1

Identifier: GO:0043029
Synonyms: T lymphocyte homeostasis; T-cell homeostasis; T-lymphocyte homeostasis
Parent terms: is a lymphocyte homeostasis
Child terms with annotated genes: activation-induced cell death of T cells (3); CD8-positive, alpha-beta T cell homeostasis (15)
